Relations of Homo sapiens EPC2 in curated interaction databases, through Pathway Commons

EPC2 interacts with ACTB (HPRD) [PMID 14966270]; ACTL6A (IntAct/HPRD) [PMID 14966270, 15647280]; ACTR6 (IntAct) [PMID 15647280, 24463511]; ANP32E (IntAct) [PMID 24463511]; BRD8 (IntAct/BioGRID/HPRD) [PMID 14966270, 15647280, 24463511, 31753913, 33961781]; CEP63 (IntAct) [PMID 31413325]; CSNK2B (BioGRID) [PMID 35271311]; CUL4B (BioGRID) [PMID 30945288]; DMAP1 (IntAct/BioGRID/HPRD) [PMID 14966270, 15647280, 20946988, 24463511, 33961781]; EED (BioGRID) [PMID 22659877]; ELF4 (IntAct/BioGRID) [PMID 35140242]; EP400 (IntAct/BioGRID/HPRD) [PMID 14966270, 15647280, 24463511, 29028833, 33961781]; EPC1 (IntAct/HPRD) [PMID 14966270, 15647280, 24463511]; ESR2 (BioGRID) [PMID 29509190]; EZH2 (BioGRID) [PMID 22659877]; FHL2 (BioGRID) [PMID 33961781]; FOXR1 (IntAct/BioGRID) [PMID 25609649, 26186194, 28514442, 33961781]; FOXR2 (IntAct/BioGRID) [PMID 26186194, 28514442, 33961781]; FTL (BioGRID) [PMID 33961781]; H2AZ1 (IntAct/BioGRID) [PMID 24463511, 33961781, 35271311]; H2BC1 (IntAct/BioGRID) [PMID 26186194, 28514442, 33961781]; H2BC10 (IntAct/BioGRID) [PMID 24463511, 33961781]; H2BC21 (BioGRID) [PMID 35271311]; H2BC26 (BioGRID) [PMID 33961781]; H2BC4 (IntAct/BioGRID) [PMID 24463511, 33961781].
EPC2 interacts with H2BC6 (IntAct/BioGRID) [PMID 24463511, 33961781]; H2BC7 (IntAct/BioGRID) [PMID 24463511, 33961781]; H2BC8 (IntAct/BioGRID) [PMID 24463511, 33961781]; H3C1 (IntAct) [PMID 24463511]; H3C10 (IntAct) [PMID 24463511]; H3C11 (IntAct) [PMID 24463511]; H3C12 (IntAct) [PMID 24463511]; H3C2 (IntAct) [PMID 24463511]; H3C3 (IntAct) [PMID 24463511]; H3C4 (IntAct) [PMID 24463511]; H3C6 (IntAct) [PMID 24463511]; H3C7 (IntAct) [PMID 24463511]; H3C8 (IntAct) [PMID 24463511]; H4C1 (IntAct/BioGRID) [PMID 24463511, 30804502]; H4C11 (IntAct/BioGRID) [PMID 24463511, 30804502]; H4C12 (IntAct/BioGRID) [PMID 24463511, 30804502]; H4C13 (IntAct/BioGRID) [PMID 24463511, 30804502]; H4C14 (IntAct/BioGRID) [PMID 24463511, 30804502]; H4C15 (IntAct/BioGRID) [PMID 24463511, 30804502]; H4C16 (IntAct/BioGRID) [PMID 24463511, 30804502]; H4C2 (IntAct/BioGRID) [PMID 24463511, 30804502]; H4C3 (IntAct/BioGRID) [PMID 24463511, 30804502]; H4C4 (IntAct/BioGRID) [PMID 24463511, 30804502]; H4C5 (IntAct/BioGRID) [PMID 24463511, 30804502]; H4C6 (IntAct/BioGRID) [PMID 24463511, 30804502].
EPC2 interacts with H4C8 (IntAct/BioGRID) [PMID 24463511, 30804502]; H4C9 (IntAct/BioGRID) [PMID 24463511, 30804502]; HNF4A (IntAct/BioGRID) [PMID 35140242]; HNRNPA2B1 (BioGRID) [PMID 35271311]; HNRNPH2 (IntAct/BioGRID) [PMID 26496610]; ING3 (IntAct/BioGRID/HPRD) [PMID 14966270, 15647280, 16387653, 24463511, 26496610, 33961781]; ING5 (BioGRID) [PMID 33961781]; IPO9 (IntAct) [PMID 24463511]; JAZF1 (IntAct/BioGRID) [PMID 31281901, 33961781, 35016035]; KAT5 (IntAct/BioGRID/HPRD) [PMID 14966270, 15647280, 20946988, 24463511, 26186194, 27153538 and 2 more]; KAT7 (BioGRID) [PMID 27270040]; KDM5C (BioGRID) [PMID 33961781]; KLF15 (IntAct/BioGRID) [PMID 35140242]; KLF6 (IntAct/BioGRID) [PMID 35140242]; KLF8 (IntAct/BioGRID) [PMID 35140242]; KPNA1 (BioGRID) [PMID 33961781]; LURAP1 (BioGRID) [PMID 33961781]; MAX (BioGRID) [PMID 29028833, 33961781]; MBTD1 (IntAct/BioGRID) [PMID 27153538, 33961781, 35705031]; MEAF6 (IntAct/BioGRID/HPRD) [PMID 14966270, 15647280, 28514442, 33961781]; MED23 (IntAct/BioGRID) [PMID 25281560]; MKI67 (IntAct/BioGRID) [PMID 26949251]; MORF4L1 (IntAct/BioGRID/HPRD) [PMID 14966270, 15647280, 17573780, 20332121, 24463511, 26186194 and 2 more]; MORF4L2 (IntAct/BioGRID/HPRD) [PMID 15647280, 17573780, 20332121, 24463511, 28514442, 33961781]; MRGBP (IntAct/BioGRID/HPRD) [PMID 15647280, 16230350, 17573780, 24463511, 28514442, 33961781].
EPC2 interacts with MYC (IntAct/BioGRID) [PMID 20946988, 30415952, 35140242]; MYCL (IntAct/BioGRID) [PMID 28514442, 33961781]; NAP1L1 (IntAct) [PMID 24463511]; PARP1 (IntAct) [PMID 24463511]; PCDHB3 (BioGRID) [PMID 33961781]; PLAC1 (IntAct/BioGRID) [PMID 26186194, 28514442, 33961781]; PRKDC (IntAct) [PMID 24463511]; PRNP (BioGRID) [PMID 36543142]; PRPS2 (BioGRID) [PMID 33961781]; RUVBL1 (IntAct/BioGRID/HPRD) [PMID 14966270, 15647280, 24463511, 28514442, 33961781, 35271311]; RUVBL2 (IntAct/BioGRID/HPRD) [PMID 14966270, 15647280, 16230350, 24463511, 28514442, 33961781 and 1 more]; SLC16A11 (IntAct) [PMID 28666119]; SP7 (IntAct/BioGRID) [PMID 35140242]; SRCAP (IntAct) [PMID 15647280, 24463511]; SSRP1 (IntAct) [PMID 24463511]; SUPT16H (IntAct) [PMID 24463511]; TIPARP (BioGRID) [PMID 35439318]; TRRAP (IntAct/BioGRID/HPRD) [PMID 14966270, 15647280, 24463511, 26496610, 33961781, 35271311]; VPS72 (IntAct/BioGRID/HPRD) [PMID 15647280, 24463511, 33961781]; XRCC5 (IntAct) [PMID 24463511]; XRCC6 (IntAct) [PMID 24463511]; YEATS4 (IntAct/BioGRID/HPRD) [PMID 14966270, 15647280, 24463511, 26186194, 26496610, 28514442 and 1 more]; ZNHIT1 (IntAct) [PMID 15647280, 24463511].
EPC2 is in a complex with ACTB (IntAct) [PMID 12963728, 14681455, 14966270, 15647280, 27153538]; ACTL6A (IntAct/CORUM) [PMID 12963728, 14681455, 14966270, 15647280, 16387653, 27153538]; BRD8 (IntAct/CORUM) [PMID 12963728, 14681455, 14966270, 15647280, 16387653, 27153538]; DMAP1 (IntAct/CORUM) [PMID 12963728, 14681455, 14966270, 15647280, 16387653, 27153538]; EP400 (IntAct/CORUM) [PMID 12963728, 14681455, 14966270, 15647280, 16387653, 27153538]; EPC1 (IntAct/CORUM) [PMID 12963728, 14681455, 14966270, 15647280, 16387653, 27153538]; ING3 (IntAct/CORUM) [PMID 12963728, 14681455, 14966270, 15647280, 16387653, 27153538]; KAT5 (IntAct/CORUM) [PMID 12963728, 14681455, 14966270, 15647280, 16387653, 27153538]; MBTD1 (IntAct) [PMID 12963728, 14681455, 14966270, 15647280, 27153538]; MEAF6 (IntAct/CORUM) [PMID 12963728, 14681455, 14966270, 15647280, 16387653, 27153538]; MORF4L1 (IntAct/CORUM) [PMID 12963728, 14681455, 14966270, 15647280, 16387653, 27153538]; MORF4L2 (IntAct) [PMID 12963728, 14681455, 14966270, 15647280, 27153538]; MRGBP (IntAct/CORUM) [PMID 12963728, 14681455, 14966270, 15647280, 27153538]; RUVBL1 (IntAct/CORUM) [PMID 12963728, 14681455, 14966270, 15647280, 16387653, 27153538]; RUVBL2 (IntAct/CORUM) [PMID 12963728, 14681455, 14966270, 15647280, 16387653, 27153538]; TRRAP (IntAct/CORUM) [PMID 12963728, 14681455, 14966270, 15647280, 16387653, 27153538]; VPS72 (IntAct) [PMID 12963728, 14681455, 14966270, 15647280, 27153538]; YEATS4 (IntAct/CORUM) [PMID 12963728, 14681455, 14966270, 15647280, 16387653, 27153538].